Gene list: HP_ABNORMAL_CIRCULATING_VITAMIN_D_CONCENTRATION
Species: Homo sapiens
Database: MSigDB 2026.2.Hs, Human Phenotype Ontology
Description: Abnormal circulating vitamin D concentration. Concentration of vitamin D or a vitamin D metabolite in the blood circulation outside of normal limits. []
Exact source: HP:0100511

Members (51):
- ALDH18A1 (aldehyde dehydrogenase 18 family member A1)
- AMACR (alpha-methylacyl-CoA racemase)
- BNIP1 (BCL2 interacting protein 1)
- CLCN5 (Cl-/H+ antiporter 5)
- CLDN16 (claudin 16)
- COL7A1 (collagen type VII alpha 1 chain)
- CTNS (cystinosin, lysosomal cystine transporter)
- CYP27B1 (cytochrome P450 family 27 subfamily B member 1)
- CYP2R1 (cytochrome P450 family 2 subfamily R member 1)
- CYP3A4 (cytochrome P450 family 3 subfamily A member 4)
- DMP1 (dentin matrix acidic phosphoprotein 1)
- DNAJC21 (DnaJ heat shock protein family (Hsp40) member C21)
- DZIP1L (DAZ interacting zinc finger protein 1 like)
- EFL1 (elongation factor like GTPase 1)
- ELN (elastin)
- ENPP1 (ectonucleotide pyrophosphatase/phosphodiesterase 1)
- FARSB (phenylalanyl-tRNA synthetase subunit beta)
- FBLN5 (fibulin 5)
- FGF23 (fibroblast growth factor 23)
- FOCAD (focadhesin)
- GALNT2 (polypeptide N-acetylgalactosaminyltransferase 2)
- GALNT3 (polypeptide N-acetylgalactosaminyltransferase 3)
- GALT (galactose-1-phosphate uridylyltransferase)
- GATA1 (GATA binding protein 1)
- GPR35 (G protein-coupled receptor 35)
- HLA-DQA1 (major histocompatibility complex, class II, DQ alpha 1)
- HLA-DQB1 (major histocompatibility complex, class II, DQ beta 1)
- IARS1 (isoleucyl-tRNA synthetase 1)
- KL (klotho)
- LRP5 (LDL receptor related protein 5)
- MMP1 (matrix metallopeptidase 1)
- MST1 (macrophage stimulating 1)
- MTTP (microsomal triglyceride transfer protein)
- OCRL (OCRL inositol polyphosphate-5-phosphatase)
- PKHD1 (PKHD1 ciliary IPT domain containing fibrocystin/polyductin)
- PTH1R (parathyroid hormone 1 receptor)
- RPL11 (ribosomal protein L11)
- RPS10 (ribosomal protein S10)
- SAMD9 (sterile alpha motif domain containing 9)
- SBDS (SBDS ribosome maturation factor)
- SEMA4D (semaphorin 4D)
- SLC10A1 (solute carrier family 10 member 1)
- SLC13A1 (solute carrier family 13 member 1)
- SLC34A1 (solute carrier family 34 member 1)
- SLC34A3 (solute carrier family 34 member 3)
- SLC37A4 (solute carrier family 37 member 4)
- SLC51B (SLC51 subunit beta)
- TCF4 (transcription factor 4)
- UROS (uroporphyrinogen III synthase)
- VDR (vitamin D receptor)
- WAS (WASP actin nucleation promoting factor)
